# PSMB7

Organism: Homo sapiens
Source: Enrichr library BioPlex 2017
Set type: proteins that physically interact with the named protein or belong to its complex
Resource: http://bioplex.hms.harvard.edu/

Genes (27):
FBXO7, NAA25, POMP, PSMA1, PSMA2, PSMA3, PSMA4, PSMA5, PSMA6, PSMA7, PSMA8, PSMB1, PSMB2, PSMB3, PSMB4, PSMB5, PSMB6, PSMB9, PSMD11, PSMD3, PSME1, PSME2, PSME4, PSMF1, PSMG1,
PSMG2, PSMG3
